Organism: Homo sapiens
Source: Harmonizome dataset GWASdb SNP-Disease Associations
Set type: disease
Association: gene-disease associations by manual GWAS curation
Measurement: genetic association by data aggregation from genome-wide association and other genetic association studies

Genes (45):
TSHR TSBP1 C1QTNF6 SLAMF6 HLA-J TCF19 CCHCR1 ABCF1 MUC22 FCRL3 ITPR3 MOG CEP128 DDX39B TG FCRL1 RAC2 TNF CEP43 NELFE SLA TAP2 RNASET2 CD5L BACH2
ABO FCRL2 CFB CALD1 LACTB SLC4A4 VAV1 TASP1 IGF2BP3 CCN4 STAC RTKN2 CSMD3 RIN2 CNTNAP2 KALRN RNF144A CIPC ACSF3 IRF2BPL

Gene list: graves' disease
An autoimmune disease of endocrine system that involves production of excessive amount of thyroid hormones, located_in thyroid gland. (Human Disease Ontology, DOID_12361)
Link: http://jjwanglab.org/gwasdb/gwasdb2/gwasdb2/go_trait/DOID:12361
